Transcription factor: NFXL1 (nuclear transcription factor, X-box binding like 1)
Species: Homo sapiens
Database: ChEA3 tissue library, skin
Content: genes co-expressed with the factor in samples of this tissue

Co-expressed genes (299):
ANKRD18A, WDR27, EYA4, U2SURP, UHRF2, MYSM1, RP11-267N12.2, RP11-275A14.1, RP13-492C18.2, RP11-42L13.3, PES1P1, AC000374.1, CTD-2269E23.3, RP11-601H16.1, OR8G2P, RP11-88H1.1, RP11-108M12.2, SLITRK5, RP11-335E8.1, OR10D3, NBPF5P, SUCLA2P2, CREBZF, RP11-467M13.3, CTD-2561J22.3,
MYH4, AC073091.2, OR8D1, POTEE, MTAP, PCDHA3, BAGE2, OR51I1, MYH13, MOCOS, OR8B6P, OR8B2, OR8G3, RP11-144C15.2, RP11-299H22.3, OR52D1, EIF3FP1, OR8G1, ANKRD30A, SRSF1P1, PCDHA8, OR8D2, RPL32P14, TPTE, OR8X1P,
GS1-600G8.4, OR51B2, ATXN3L, AC104389.31, PMPCAP1, RBM12B, SYTL5, AKAP8P1, MED15P1, OR51Q1, RP11-536C10.10, OR51B8P, OR8B9P, GART, OR51M1, OR8B10P, RYR2, OR8B4, OR51B3P, OR51B6, POTEI, POTEG, AC009310.1, OR7E55P, NF1P6,
OR51I2, ACP6, OR8B8, AC079305.5, MED15P7, RP11-419C19.1, RP11-419C19.3, CENPIP1, WI2-88277B6.1, OR51J1, NFYAP1, MYH1, SMIM43, SOX5, VWA8, AL356585.1, AL356585.2, CLIP4, GOLGA2P11, MMP16, RP11-536C10.26, FAR2P2, DPY19L3, DUXAP9, RP11-702C7.1,
CCDC144NL, RPP40P1, KHDC4, ZRANB2, MEOX2, LA16C-3G11.7, OR8C1P, CATSPER2, TMEM161B, LUC7L3, TUBB8P1, FOXR2, ALK, SPATA31C2, RP11-697E23.1, RP13-146A14.1, NF1P8, OGT, AACSP1, CTD-2269E23.2, COL19A1, MATN3, PCDHA11, CPSF6, CD2AP,
RP11-498E11.2, LRATD2, TUFMP1, OR8Q1P, MTX3, RP1-91J24.1, GRAMD4P2, AGMO, OR8A2P, SALL4P1, ZDHHC21, RP11-328P23.2, HEATR1, SLTM, UCHL5, PCDHA7, SLC26A2, TBX10, OR51A10P, RP11-345K9.3, FOXD4L5, PPFIBP1, PCDHA2, RP11-373A6.1, CCDC14,
RP11-741G21.1, RP11-219A15.1, KNTC1, ADAM22, AP000769.1, FIRRM, MS4A13, TAB3, DCAF16, RPL17P11, TRPM3, DMRTA1, TICRR, BMS1P22, AC002075.3, FUBP1, BX004987.1, RAC1P9, ZNF800, DNM3, ACTBL2, POU2F1, GAMTP2, DNAJC2, FAR2P4,
PARG, CLMN, RP11-381O7.3, EPHA3, ZMYND8, SMARCE1P2, CELF1, HMGCR, TCERG1, NEMP1, BMS1P13, UGGT2, OR8B1P, RBM26, SLC5A3, ADGRV1, RP11-378I6.3, PCDHAC1, MORC4, VN1R53P, AL050303.11, RBM15, GUF1, AP000705.6, COL9A3,
OR51B5, SPICE1, CLPSL1, TAS2R3, SLC25A36, FAR2P1, RP11-378I6.2, ZBTB2, FNBP4, CCDC144BP, RP11-313J2.1, DOCK4, POLQ, OR8B3, RP4-789D17.4, PCDHA10, ORC2, ZSWIM6, RP11-746P2.3, RP11-419L9.1, RP11-236F9.2, LRRC47, RP11-746P2.6, SUCLG2P4, OR3D1P,
CEP135, THAP2, OR51K1P, PNISR, MRS2, TRMT13, DDX18, MOSMO, INPP5F, KCNV2, CSTF3, OR5AW1P, SLC6A10P, GTF2IP13, XPO1, AC136616.1, TXNL1P1, COX6B1P4, STX16, BNIP3P4, PHF6, RBM39, NUP160, PRKDC, PCDHA6,
RP11-344E13.1, ZFC3H1, AC104057.1, KRT18P37, GRM8, RP11-460N11.2, ZNF354A, VENTXP3, SLMAP, AC012512.1, SPDYE1, RP11-574E24.3, TNRC6A, OR51AB1P, HAUS6, UBR5, CHRM3, TRIM52, CLIC4P1, AC104073.1, RP11-262H14.5, UBE2V1P12, RP11-536C10.12, RP11-667F9.1, SREK1,
FP325317.1, GS1-541M1.2, DPPA3P3, POTEH, RP11-366M4.14, RP11-167P23.4, ATR, ARFGEF1, MATCAP2, UBE2K, AHCTF1, PHF2P2, ICE2, PCDHA9, ZFPM2, PDCD11, PCDHB16, HPN, SLC25A24P1, RRP9, SRPK1, PPIG, BTAF1, HOMER1
